# filamentous growth: normal

Organism: Candida albicans SC5314
Source: Candida Genome Database phenotype annotations

Growth in a threadlike, filamentous shape.

Genes whose perturbation gives this phenotype (38):
- ICL1 (isocitrate lyase 1): null, homozygous diploid, classical genetics, solid serum-containing medium or neutral pH PMID:11452311
- RBP1 (peptidylprolyl isomerase): null, homozygous diploid, classical genetics PMID:11600372
- SFL1 (Sfl1p): null, homozygous diploid, classical genetics, 10% fetal bovine serum, both planktonic and biofilm cells show normal filamentous growth in the presence of serum PMID:36669724
- REV1: null, homozygous diploid, classical genetics, in both solid and liquid media PMID:40671667
- ALS1 (adhesin factor ALS1): null, homozygous diploid, classical genetics PMID:12183577
- CAS5 (Cas5p): null, homozygous diploid, classical genetics PMID:19463063
- VPS4 (AAA family ATPase): null, homozygous diploid, classical genetics, liquid media with serum PMID:15590834
- TPK1 (cAMP-dependent protein kinase catalytic subunit TPK1): null, homozygous diploid, classical genetics PMID:37039635
- HGT4 (glucose sensor): null, heterozygous diploid, classical genetics, reconstituted heterozygote PMID:17030998; activation, heterozygous diploid, classical genetics, serum-containing medium PMID:17030998; null, homozygous diploid, classical genetics, serum-containing medium PMID:17030998
- CAC2 (Cac2p): null, homozygous diploid, classical genetics, normal filamentation in liquid media but not on solid surfaces PMID:36855815
- RAC1 (Rho family GTPase): null, heterozygous diploid, classical genetics, reintegrant PMID:16467473; null, homozygous diploid, classical genetics, serum-containing, GlcNAc-containing, or Spider media PMID:16467473
- HGT12 (Hgt12p): null, homozygous diploid, classical genetics, solid Spider medium PMID:17030998
- MKC1 (mitogen-activated serine/threonine-protein kinase): null, homozygous diploid, classical genetics, liquid media PMID:15800048
- BRO1 (Bro1p): null, homozygous diploid, classical genetics, solid M199 medium, pH 8, or liquid media with serum PMID:15590834
- EFG1 (KilA-N domain-containing central transcriptional regulator EFG1): activation, heterozygous diploid, classical genetics, serum-containing medium PMID:11290709
- MEP1 (ammonium permease): null, homozygous diploid, classical genetics PMID:15819622
- CAALFM_C107220WA (uncharacterized protein): null, homozygous diploid, classical genetics, 10% fetal calf serum PMID:20023067
- CAALFM_CR09070CA (uncharacterized protein): null, homozygous diploid, classical genetics, 10% fetal calf serum PMID:20023067
- SET1 (histone methyltransferase): null, homozygous diploid, classical genetics, liquid serum or RPMI; solid serum, Spider, M199, Lee's media PMID:16629671
- SIR2 (Sir2p): null, homozygous diploid, classical genetics PMID:38682948
- HWP1 (adhesin factor HWP1): null, homozygous diploid, classical genetics, filamentous growth defect observed in previous studies was shown to be due to URA3 effects, independ PMID:15817775
- NRG1 (Nrg1p): null, homozygous diploid, classical genetics, in response to serum, pH, or on solid Spider medium PMID:11532938
- CAC1: null, homozygous diploid, classical genetics, normal filamentation in liquid media but not on solid surfaces PMID:36855815
- ZCF20 (Zcf20p): null, homozygous diploid, classical genetics, in the presence of hemin at pH 5.5 PMID:38470537
- CLA4 (serine/threonine protein kinase): null, homozygous diploid, classical genetics, 100% serum PMID:16467475
- ZCF15 (Zcf15p): overexpression, homozygous diploid, classical genetics, able to form filaments on both solid and liquid media PMID:38905306
- GAP1 (Gap1p): null, heterozygous diploid, classical genetics, solid Spider plus mannitol PMID:12949183
- ERG5 (C-22 sterol desaturase): null, heterozygous diploid, classical genetics, solid Spider medium or solid YEPD plus serum PMID:12773383
- CAALFM_C105920WA (uncharacterized protein): null, homozygous diploid, classical genetics PMID:23516516
- SRV2 (adenylate cyclase-binding protein): null, heterozygous diploid, classical genetics PMID:11325951
- CPH1 (homeodomain family transcription factor): null, homozygous diploid, classical genetics PMID:10564506
- IHD1 (GPI-anchored protein IHD1): null, homozygous diploid, classical genetics PMID:23516516
- LYS2 (L-aminoadipate-semialdehyde dehydrogenase): null, homozygous diploid, classical genetics, solid Spider medium PMID:10647122
- CAALFM_C108390CA (uncharacterized protein): null, heterozygous diploid, classical genetics, under induction of filamentation by BPS/hemoglobin PMID:38276029
- ERG3 (C-5 sterol desaturase): null, heterozygous diploid, classical genetics PMID:16436713
- CAALFM_C206630CA (uncharacterized protein): null, homozygous diploid, classical genetics PMID:37913825
- ERG6 (sterol 24-C-methyltransferase): reduction of function, heterozygous diploid, classical genetics PMID:37160123
- ERG251 (Erg251p): null, homozygous diploid, classical genetics, filamentation assays under planktonic conditions PMID:38739655
